Organism: Homo sapiens
Source: Harmonizome dataset PFOCR Pathway Figure Associations 2023
Set type: pathway

Genes (9):
CERS2 ACSL5 ACSL4 C2 C6 FABP4 TG PCNA FABP5

Set: PMC3075710__F3
Regulated fatty acid synthesis and metabolism during cell differentiation (Pathway Figure Optical Character Recognition, )
Study: PMC3075710
Link: https://pfocr.wikipathways.org/figures/PMC3075710__F3.html
